Organism: Mus musculus
Source: MSigDB 2026.2.Mm, Reactome pathways

Members (1022):
Abl1, Actg1, Actl6a, Actl6b, Adrm1, Aebp2, Aff4, Ago1, Ago2, Ago3, Ago4, AI987944, Ak6, Akap8l, Akt1, Akt2, Akt3, Ar, Arid1a, Arnt, Arnt2, Ash2l, Atad2, Atf7ip, Atm,
Atp1b4, Atrip, Atxn3, AU041133, Aurka, Aurkb, Auts2, B020011L13Rik, Banp, Bard1, Bax, Baz1b, Bdp1, Blm, Bmal1, Bmi1, Bnip3l, Bod1l, Brca1, Brd1, Brd7, Brf1, Brf2, Brip1, Brpf1,
Brpf3, Btg2, Casp2, Cavin1, Cbfb, Cbx2, Cbx4, Cbx6, Cbx8, Ccna1, Ccna2, Ccnb1, Ccnc, Ccnd1, Ccnd2, Ccnd3, Ccne1, Ccne2, Ccng1, Ccnh, Ccnt1, Ccnt2, Cdc25c, Cdc73, Cdk1,
Cdk12, Cdk13, Cdk2, Cdk4, Cdk5, Cdk5r1, Cdk6, Cdk7, Cdk8, Cdk9, Cdkn1a, Cdkn1b, Cga, Chd3, Chd4, Chek1, Chek2, Chm, Cited1, Cited2, Cited4, Clp1, Cnot1, Cnot10, Cnot11,
Cnot2, Cnot3, Cnot4, Cnot6, Cnot6l, Cnot7, Cnot8, Cnot9, Cox4i1, Cox4i2, Cox5a, Cox5b, Cox6a1, Cox6a2, Cox6b1, Cox6b2, Cox6c, Cox7a1, Cox7a2, Cox7a2l, Cox7b, Cox7c, Cox8a, Cox8c, Cpap,
Cpsf1, Cpsf2, Cpsf3, Cpsf4, Cpsf6, Cpsf7, Cradd, Crcp, Csnk2a1, Csnk2a2, Csnk2b, Cstf1, Cstf2, Cstf2t, Cstf3, Ctdp1, Ctnnb1, Ctr9, Ctsk, Ctsl, Cul1, Cxxc1, Cycs, Daxx, Ddit4,
Ddx21, Dek, Dna2, Dnmt1, Dnmt3a, Dnmt3b, Dr1, Dyrk2, E2f4, E2f5, E2f6, E2f7, E2f8, Eaf1, Eaf2, Eed, Ehmt1, Ehmt2, Elf1, Elf2, Ell, Ell2, Ell3, Eloa, Elob,
Eloc, Ep300, Epc1, Ercc2, Ercc3, Ercc6, Esr1, Esr2, Esrra, Esrrb, Esrrg, Exo1, Ezh1, Ezh2, Ezhip, Fip1l1, Foxg1, Foxo1, Foxo3, Foxo4, Foxo6, Foxp3, Furin, G6pdx, Gadd45a,
Gata1, Gata2, Gata3, Gatad2a, Gatad2b, Gls, Gls2, Gm10033, Gm10053, Gm14295, Gm14325, Gm14391, Gm14412, Gm14444, Gm19965, Gm3604, Gm42742, Gm45871, Gm4924, Gm5141, Gm6710, Gm7072, Gpi1, Gps2, Gpx2,
Gsk3b, Gsr, Gtf2a1, Gtf2a2, Gtf2b, Gtf2e1, Gtf2e2, Gtf2f1, Gtf2f2, Gtf2h1, Gtf2h2, Gtf2h3, Gtf2h4, Gtf2h5, Gtf3a, Gtf3c1, Gtf3c2, Gtf3c3, Gtf3c4, Gtf3c5, Gtf3c6, H2ab1, H2ab2, H2ab3, H2ac1,
H2ac10, H2ac11, H2ac12, H2ac13, H2ac15, H2ac18, H2ac19, H2ac20, H2ac22, H2ac23, H2ac24, H2ac4, H2ac6, H2ac7, H2ac8, H2aj, H2ax, H2az2, H2bc1, H2bc11, H2bc12, H2bc13, H2bc15, H2bc18, H2bc21,
H2bc22, H2bc23, H2bc24, H2bc26, H2bc27, H2bc3, H2bc4, H2bc6, H2bc7, H2bc8, H2bc9, H3c1, H3c10, H3c11, H3c13, H3c14, H3c15, H3c2, H3c3, H3c4, H3c6, H3c7, H3c8, H3f3a, H3f3b,
H4c1, H4c11, H4c12, H4c14, H4c16, H4c17, H4c18, H4c2, H4c3, H4c4, H4c6, H4c8, H4c9, Hcfc1, Hcfc2, Hdac1, Hdac10, Hdac11, Hdac3, Hdac4, Hdac5, Hdac6, Hdac7, Hdac8, Higd1c,
Hipk1, Hipk2, Hnf4a, Hus1, Ice1, Ice2, Igfbp3, Ing2, Ing5, Ints1, Ints10, Ints11, Ints12, Ints13, Ints14, Ints2, Ints3, Ints4, Ints5, Ints6, Ints7, Ints8, Ints9, Ipo8, Itch,
Iws1, Jarid2, Jmy, Kansl1, Kansl2, Kansl3, Kat14, Kat2a, Kat2b, Kat5, Kat6a, Kat8, Kctd1, Kdm5b, Kdm6a, Kmt2a, Kmt2b, Kmt2d, Kmt5a, Krba1, Krbox5, L3mbtl1, L3mbtl2, Lamtor1, Lamtor2,
Lamtor3, Lamtor4, Lamtor5, Lbr, Ldb1, Lef1, Leo1, Lhb, Lmo1, Lmo2, Lsm10, Lsm11, Maged1, Maml1, Maml2, Maml3, Mamld1, Map2k6, Mapk1, Mapk11, Mapk14, Mapk3, Mapkap1, Mapkapk5, Max,
Mbd3, Mbip, Mcrs1, Mdm2, Mdm4, Meaf6, Mecp2, Med1, Men1, Mga, Mllt1, Mllt3, Mlst8, Mnat1, Mre11a, mt-Co1, mt-Co2, mt-Co3, Mta1, Mta2, Mta3, Mtf2, Mtor, Mybbp1a, Myc,
Myo1c, Nabp1, Nabp2, Nbn, Ncbp1, Ncbp2, Ncor2, Ndufa4, Nedd4l, Nek4, Nelfa, Nelfb, Nelfcd, Nelfe, Noc2l, Notch1, Notch3, Notch4, Npas4, Npm1, Nr0b1, Nr0b2, Nr1d1, Nr1d2, Nr1h2,
Nr1h3, Nr1h4, Nr1i2, Nr1i3, Nr2c1, Nr2c2, Nr2e1, Nr2e3, Nr2f1, Nr2f6, Nr3c1, Nr3c2, Nr4a1, Nr4a2, Nr4a3, Nr5a1, Nr5a2, Nr6a1, Nrbf2, Nuak1, Nudt21, Ogt, Pabpn1, Paf1, Papola,
Parp1, Pax5, Paxip1, Pbrm1, Pcf11, Pcgf2, Pcgf5, Pcgf6, Pcna, Pdpk1, Pgr, Phax, Phc1, Phc2, Phc3, Phf1, Phf19, Phf20, Phf20l1, Phf6, Pidd1, Pin1, Pip4k2a, Pip4k2b, Pip4k2c,
Pip4p1, Plk2, Plk3, Pml, Polr1a, Polr1b, Polr1c, Polr1e, Polr1f, Polr1g, Polr1h, Polr2a, Polr2b, Polr2c, Polr2d, Polr2e, Polr2f, Polr2g, Polr2h, Polr2i, Polr2k, Polr2l, Polr3a, Polr3b, Polr3c,
Polr3d, Polr3e, Polr3f, Polr3g, Polr3gl, Polr3h, Polrmt, Pou2f1, Pou2f2, Pou4f1, Pou4f2, Ppara, Ppard, Ppm1a, Ppm1d, Ppp1r13b, Ppp1r13l, Ppp2ca, Ppp2cb, Ppp2r1a, Ppp2r1b, Ppp2r5c, Prdm9, Prdx1, Prdx2,
Prdx5, Prelid1, Prelid3a, Prkaa1, Prkaa2, Prkab1, Prkab2, Prkag1, Prkag2, Prkag3, Prkra, Prmt1, Prmt5, Prmt6, Prr5, Psip1, Psma1, Psma2, Psma3, Psma4, Psma5, Psma6, Psma7, Psmb1, Psmb2,
Psmb3, Psmb4, Psmb5, Psmb6, Psmb7, Psmc1, Psmc2, Psmc3, Psmc4, Psmc5, Psmc6, Psmd1, Psmd11, Psmd12, Psmd13, Psmd14, Psmd2, Psmd3, Psmd6, Psmd7, Psmd8, Ptpn11, Rabggta, Rabggtb, Rad1,
Rad17, Rad50, Rad9a, Rad9b, Ramac, Ramacl, Ran, Rara, Rarb, Rarg, Rbbp4, Rbbp5, Rbbp7, Rbbp8, Rbl1, Rbm14, Rbpj, Rbx1, Rex2, Rfc2, Rfc3, Rfc4, Rfc5, Rffl, Rheb,
Rhno1, Rictor, Ring1, Rmi1, Rmi2, Rnf111, Rnf2, Rnf34, Rngtt, Rnmt, Rora, Rorb, Rorc, Rpa1, Rpa2, Rpa3, Rpap2, Rprd1a, Rprd1b, Rprd2, Rps27a, Rptor, Rraga, Rragb, Rragc,
Rragd, Rrn3, Rsl1, Runx2, Runx3, Rxra, Rxrb, Rxrg, Rybp, Scmh1, Serpinb13, Sesn1, Sesn2, Sesn3, Setd1a, Setd1b, Setdb1, Sf3b1, Sfn, Sgf29, Sgk1, Sin3a, Sin3b, Sirt1, Sirt3,
Ski, Skic8, Skil, Skp1, Skp2, Slbp, Slc38a9, Smad1, Smad2, Smad3, Smad4, Smad7, Smarca4, Smarca5, Smarcb1, Smarcc1, Smarcc2, Smarcd1, Smarcd2, Smarcd3, Smarce1, Smurf1, Smurf2, Smyd2, Snapc1,
Snapc2, Snapc3, Snapc4, Snapc5, Snrpb, Snrpd3, Snrpe, Snrpf, Snrpg, Sox9, Sp1, Src, Srrt, Ssrp1, Ssu72, Steap3, Stk11, Stub1, Sumo1, Supt4a, Supt5, Supt6, Suz12, Sympk, Tada2a,
Tada3, Taf1, Taf10, Taf11, Taf12, Taf13, Taf15, Taf1a, Taf1b, Taf1c, Taf1d, Taf3, Taf4, Taf6, Taf7, Taf7l, Taf8, Taf9, Taf9b, Tal1, Tarbp2, Tasp1, Tbl1x, Tbl1xr1, Tbp,
Tbx5, Tcea1, Tcf12, Tcf3, Tcf7, Tcf7l1, Tcf7l2, Tdg, Tead1, Tead2, Tead3, Tead4, Tfam, Tfap2a, Tfap2b, Tfap2c, Tfap2d, Tfap2e, Tfb2m, Tfdp1, Tgfb1, Tgif1, Tgif2, Thra, Thrb,
Tigar, Tmem219, Tnks1bp1, Tnrc6a, Tnrc6b, Top3a, Topbp1, Tpx2, Triap1, Trim28, Trp53, Trp53bp2, Trp53inp1, Trp53rkb, Trp63, Trp73, Tsc1, Tsc2, Tsn, Tsnax, Ttc5, Ttf1, Txn1, Txnrd1, Uba52,
Uba52rt, Ubb, Ubc, Ube2d1, Ube2d3, Ube2i, Ubtf, Usp2, Usp7, Usp9x, Vdr, Wdr33, Wdr5, Wdr82, Wrn, Wwox, Wwtr1, Yaf2, Yap1, Yeats2, Yeats4, Ywhab, Ywhae, Ywhag, Ywhah,
Ywhaq, Ywhaz, Zc3h8, Zfhx3, Zfp1, Zfp101, Zfp112, Zfp113, Zfp119a, Zfp119b, Zfp12, Zfp120, Zfp13, Zfp14, Zfp141, Zfp160, Zfp169, Zfp175, Zfp180, Zfp184, Zfp189, Zfp202, Zfp212, Zfp213, Zfp235,
Zfp248, Zfp263, Zfp267, Zfp268, Zfp27, Zfp273, Zfp275, Zfp28, Zfp282, Zfp286, Zfp30, Zfp300, Zfp317, Zfp324, Zfp334, Zfp35, Zfp354a, Zfp354b, Zfp354c, Zfp37, Zfp382, Zfp383, Zfp385a, Zfp386, Zfp39,
Zfp398, Zfp418, Zfp420, Zfp426, Zfp429, Zfp445, Zfp446, Zfp454, Zfp455, Zfp456, Zfp457, Zfp458, Zfp46, Zfp473, Zfp493, Zfp53, Zfp534, Zfp54, Zfp551, Zfp558, Zfp566, Zfp58, Zfp582, Zfp583, Zfp595,
Zfp600, Zfp605, Zfp606, Zfp61, Zfp612, Zfp617, Zfp619, Zfp641, Zfp647, Zfp65, Zfp655, Zfp661, Zfp664, Zfp667, Zfp672, Zfp677, Zfp688, Zfp689, Zfp69, Zfp691, Zfp703, Zfp704, Zfp706, Zfp708, Zfp709,
Zfp710, Zfp712, Zfp715, Zfp719, Zfp729a, Zfp735, Zfp738, Zfp74, Zfp740, Zfp746, Zfp747, Zfp747l1, Zfp748, Zfp750, Zfp758, Zfp759, Zfp763, Zfp764, Zfp764l1, Zfp770, Zfp772, Zfp775, Zfp784, Zfp786, Zfp788,
Zfp791, Zfp799, Zfp804b, Zfp808, Zfp81, Zfp811, Zfp819, Zfp820, Zfp825, Zfp839, Zfp84, Zfp846, Zfp85, Zfp867, Zfp87, Zfp871, Zfp872, Zfp874b, Zfp882, Zfp9, Zfp90, Zfp930, Zfp931, Zfp934, Zfp938,
Zfp94, Zfp940, Zfp941, Zfp942, Zfp943, Zfp944, Zfp945, Zfp946, Zfp947, Zfp952, Zfp954, Zfp955a, Zfp955b, Zfp959, Zfp961, Zfp963, Zfp964, Zfp971, Zfp979, Zfp980, Zfp981, Zfp982, Zfp984, Zfp985, Zfp987,
Zfp988, Zfp989, Zfp990, Zfp991, Zfp992, Zfp994, Zfp995, Zfpm1, Zik1, Zim1, Zkscan1, Zkscan14, Zkscan16, Zkscan17, Zkscan3, Zkscan4, Zkscan5, Zkscan6, Zkscan7, Zkscan8, Zscan25, Zzz3

Gene set: REACTOME_GENE_EXPRESSION_TRANSCRIPTION
Gene expression (Transcription)
Exact source: R-MMU-74160
